Organism: Aspergillus nidulans FGSC A4
Source: Gene Ontology annotations
Aspect: molecular function
Evidence codes: IBA biological aspect of ancestor; IEA electronic annotation

Genes annotated directly (2):
- ANIA_02441 (protein ulaA): enables, IBA; IEA
- ANIA_02416 (NEDD8-activating protein UBA3): enables, IBA; IEA

GO term: NEDD8 activating enzyme activity
Catalysis of the initiation of the NEDD8 (RUB1) conjugation cascade.
Identifier: GO:0019781
Synonyms: RUB1 activating enzyme activity
Parent terms: is a ubiquitin-like modifier activating enzyme activity
